Set: cell-cell junction organization (GO:0045216)
Species: Danio rerio
Database: FishEnrichr library GO Biological Process GeneRIF Predicted zscore
Set type: genes predicted for the term from their co-expression with genes already linked to it

Genes (85):
- ackr3b (atypical chemokine receptor 3b)
- ajuba (ajuba LIM protein)
- akt2 (AKT serine/threonine kinase 2)
- alcamb (activated leukocyte cell adhesion molecule b)
- amotl2a (angiomotin like 2a)
- and1 (actinodin1)
- and2 (actinodin2)
- arf1 (ARF GTPase 1)
- boc (BOC cell adhesion associated, oncogene regulated)
- carm1 (coactivator associated arginine methyltransferase 1)
- cd2ap (CD2 associated protein)
- cdon (cell adhesion associated, oncogene regulated)
- cemip2 (cell migration inducing hyaluronidase 2)
- col12a1a (collagen, type XII, alpha 1a)
- col18a1a (collagen type XVIII alpha 1 chain a)
- col1a1a (collagen, type I, alpha 1a)
- col1a1b (collagen, type I, alpha 1b)
- col2a1b (collagen, type II, alpha 1b)
- col4a5 (collagen type IV alpha 5 chain)
- col4a6 (collagen, type IV, alpha 6)
- crabp2a (cellular retinoic acid binding protein 2, a)
- creb3l2 (cAMP responsive element binding protein 3 like 2)
- csnk1da (casein kinase 1, delta a)
- ctnnb2 (catenin, beta 2)
- dld (deltaD)
- dlx3b (distal-less homeobox 3b)
- dusp6 (dual specificity phosphatase 6)
- ephb4a (eph receptor B4a)
- ephb4b (eph receptor B4b)
- ewsr1a (EWS RNA binding protein 1a)
- fbn3 (fibrillin 3)
- fgfr1a (fibroblast growth factor receptor 1a)
- fgfr2 (fibroblast growth factor receptor 2)
- frem1b (Fras1 related extracellular matrix 1b)
- frem3 (Fras1 related extracellular matrix 3)
- fzd2 (frizzled class receptor 2)
- fzd7a (frizzled class receptor 7a)
- gli2a (GLI family zinc finger 2a)
- gli2b (GLI family zinc finger 2b)
- gpc4 (glypican 4)
- hey1 (hes related family bHLH transcription factor with YRPW motif 1)
- hmcn2 (hemicentin 2)
- igf2bp1 (insulin like growth factor 2 mRNA binding protein 1)
- inhbb (inhibin subunit beta B)
- inppl1a (inositol polyphosphate phosphatase like 1a)
- ism1 (isthmin 1)
- itga8 (integrin subunit alpha 8)
- jam3b (junctional adhesion molecule 3b)
- klf6a (KLF transcription factor 6a)
- krt8 (keratin 8)
- lamb1a (laminin subunit beta 1a)
- lum (lumican)
- mdka (midkine a)
- meis3 (myeloid ecotropic viral integration site 3)
- mmp14a (matrix metallopeptidase 14a (membrane-inserted))
- mmp14b (matrix metallopeptidase 14b (membrane-inserted))
- myh10 (myosin, heavy chain 10, non-muscle)
- ndrg1b (N-myc downstream regulated 1b)
- net1 (neuroepithelial cell transforming 1)
- notch3 (notch receptor 3)
- pard6gb (par-6 family cell polarity regulator gamma b)
- pcdh18b (protocadherin 18b)
- plod1a (procollagen-lysine, 2-oxoglutarate 5-dioxygenase 1a)
- prdm1a (PR domain containing 1a, with ZNF domain)
- prpf8 (pre-mRNA processing factor 8)
- rab11a (RAB11a, member RAS oncogene family)
- rpl5a (ribosomal protein L5a)
- selenon (selenoprotein N)
- septin9a (septin 9a)
- six3b (SIX homeobox 3b)
- smarca4a (SWI/SNF related BAF chromatin remodeling complex subunit ATPase 4a)
- smarcc1a (SWI/SNF related BAF chromatin remodeling complex subunit C1a)
- smo (smoothened, frizzled class receptor)
- sox5 (SRY-box transcription factor 5)
- sox9a (SRY-box transcription factor 9a)
- sp9 (sp9 transcription factor)
- sparc (secreted protein, acidic, cysteine-rich (osteonectin))
- sulf1 (sulfatase 1)
- tbx2b (T-box transcription factor 2b)
- tfap2a (transcription factor AP-2 alpha)
- vangl2 (VANGL planar cell polarity protein 2)
- wls (Wnt ligand secretion mediator)
- wnt5b (wingless-type MMTV integration site family, member 5b)
- yap1 (Yes1 associated transcriptional regulator)
- ybx1 (Y box binding protein 1)
